GO term: early endosome membrane
Species: Caenorhabditis elegans
Database: Gene Ontology annotations
Description: The lipid bilayer surrounding an early endosome.
Identifier: GO:0031901
Parent terms: is a endosome membrane; part of early endosome
Child terms with annotated genes: postsynaptic early endosome membrane (1)
Aspect: cellular component
Evidence codes: EXP inferred from experiment; IBA biological aspect of ancestor; IDA direct assay; IEA electronic annotation; ISS sequence or structural similarity; NAS non-traceable author statement

Genes annotated directly (20):
- chat-1 (CDC50 family protein chat-1): located in, EXP PMID:21170358; IEA
- cnt-1 (ANK_REP_REGION domain-containing protein;Arf-GAP with coiled-coil, ANK repeat and PH domain-containing protein 2;Truncated cnt-1): located in, IDA PMID:22869721
- ehbp-1 (EH domain-binding protein 1): located in, IDA PMID:20573983
- emc-5 (Membrane magnesium transporter): located in, IEA
- mig-14 (Protein wntless homolog): located in, EXP PMID:19763082; EXP PMID:21076391; IEA
- ocrl-1 (Rho-GAP domain-containing protein): located in, IEA
- rab-10 (Ras-related protein Rab-10): located in, EXP PMID:16394106; EXP PMID:26394140; IEA
- rab-14 (Ras-related protein Rab-14): located in, IEA
- rab-5 (small monomeric GTPase): located in, IDA PMID:26783301
- sorf-1 (Suppressor of organelle fusion 1): located in, ISS
- sorf-2 (Suppressor of organelle fusion 2): located in, ISS
- tat-1 (Phospholipid-transporting ATPase tat-1): located in, EXP PMID:21170358; IEA
- tsp-12 (Tetraspanin-12): located in, EXP PMID:31988138; IEA
- tsp-14 (Tetraspanin-14): located in, EXP PMID:31988138; EXP PMID:35089916; IEA
- vps-11 (Vacuolar protein sorting-associated protein 11 homolog): located in, NAS PMID:25273556
- vps-16 (Vacuolar protein sorting-associated protein 16 homolog): located in, NAS PMID:25273556
- vps-18 (Vacuolar protein sorting-associated protein 18 homolog): located in, NAS PMID:25273556
- vps-33.2 (Vacuolar protein sorting-associated protein 33B): located in, NAS PMID:25273556
- vps-41 (Vacuolar protein sorting-associated protein 41 homolog): located in, ISS; IEA
- vps-8 (Vacuolar protein sorting-associated protein 8 central domain-containing protein;Vps8 domain-containing protein): located in, NAS PMID:25273556

Genes annotated directly: is active in, IBA (6):
aka-1, lst-2, marc-4, marc-5, mon-2, snx-3

Complexes and other annotated entities (1):
- CORVET tethering complex: located in, NAS PMID:25273556

Further genes annotated to more specific terms (1):
- F41H10.4 (GRIP domain-containing protein)
